Compound: DMU2139
Species: Homo sapiens
Database: Probes & Drugs

Targets (5):
- CYP1A1 (cytochrome P450 family 1 subfamily A member 1): biochemical pActivity 6.1
- CYP1A2 (cytochrome P450 family 1 subfamily A member 2): biochemical pActivity 5.92
- CYP1B1 (cytochrome P450 family 1 subfamily B member 1): biochemical pActivity 8.05; cellular pActivity 7.19
- CYP2D6 (cytochrome P450 family 2 subfamily D member 6 (gene/pseudogene)): biochemical pActivity 5.3
- CYP3A4 (cytochrome P450 family 3 subfamily A member 4): biochemical pActivity 4.97
